Organism: Saccharomyces cerevisiae
Source: YeastEnrichr library GO Molecular Function 2018
Set type: genes annotated to a Gene Ontology molecular function

Genes (9):
- NCS2 (Ncs2p)
- SLM3 (tRNA-5-taurinomethyluridine 2-sulfurtransferase)
- NFS1 (cysteine desulfurase)
- ISD11 (Isd11p)
- TUM1 (thiosulfate sulfurtransferase)
- RDL2 (thiosulfate sulfurtransferase RDL2)
- RDL1 (thiosulfate sulfurtransferase RDL1)
- YCH1 (phosphatase YCH1)
- UBA4 (Uba4p)

Set: sulfurtransferase activity (GO:0016783)
